Transcription factor: NEUROD4 (neuronal differentiation 4)
Species: Homo sapiens
Database: ChEA3 tissue library, other lower GI
Content: genes co-expressed with the factor in samples of this tissue

Co-expressed genes (300):
FABP7P1, CTD-2267D19.7, RP3-419C19.2, HSPE1P5, RP11-58H15.3, RP11-559N14.6, MOB1AP1, CYCSP32, RP11-511I11.2, RP11-787P24.2, RBM17P3, DUSP12P1, ABCB10P1, ARMC8P1, AF165138.7, RP11-292B8.2, RPL18AP14, PAICSP4, RPS3AP42, RP11-452K20.1, LDHAL6DP, RP6-166C19.22, SERPINB4, CTB-56J15.1, VN1R76P,
AC005042.3, NFU1P2, TEX47, PPP1R3A, SERPINB7, ZNF804B, KCTD9P2, IL1RAPL1, MTATP6P23, PSAT1P4, RANP2, TMPRSS11A, RP11-424I3.1, AP000857.2, SOX2, IBSP, MEMO1P5, RP1-229K20.9, OR5P2, RP11-656G20.1, MTND4LP9, FAT3, ANKRD20A10P, FBN2, LTV1P1,
GPR87, RP11-369K17.2, SOX21, OR5P3, DUTP3, LHX8, HNRNPCP6, HLA-DPA3, RP11-556O9.3, EIF4EP3, OR5E1P, PRELID2P1, OR5P4P, PAX9, MTATP6P24, DPPA2P1, RP11-267C16.2, LIPT1P1, TEX15, LIPN, PTPRZ1, SETP1, RP5-1132H15.2, RP11-365H23.1, RP6-60B16.1,
NDUFB4P2, FOXP2, SERPINB3, RBM17P2, GRHL3, CTC-311G1.1, OR12D3, DNAJA1P4, SOD2, RARB, TXNP5, IL1RAPL2, USP9YP28, CAPNS2, YWHAQP9, FAT4, AGKP1, SLITRK6, SGO1P1, LRRC72, AC002486.3, NDUFA5P3, COL21A1, HMGN1P5, RP11-119H12.4,
CAPNS1P1, OFD1P4Y, RP11-169K19.1, GOLGA8F, KIAA0408, PSAT1P2, RP11-160H12.3, PDE5A, OR7E155P, SUMO2P4, KCNH5, ZNF804A, RBISP1, RP1-28C20.1, LUZP2, MTCYBP11, MYOCD, MEIKIN, AC016831.5, HNRNPA1P23, TRAJ33, CLEC6A, RAD1P1, PCNPP4, OR2Q1P,
LRRTM3, OVCH2, SNX2P2, GPR139, OR52E7P, SLC5A7, SNRPGP12, PEG3, TBX5, CTC-830E23.1, SERPINE4P, HINT2P1, KCNT2, ZNF385D, HS3ST5, ACTR6P1, MTRF1LP1, ZNF965P, PLAG1, SMIM9, GOT2P1, RPS15AP3, RPL17P19, AC087499.4, TATDN2P3,
MEOX2, MTCO2P1, GFRA1, ARL2BPP1, RP11-491H9.3, KCNQ5, PKIA, SDAD1P4, TP63, AC002127.2, STOX2, AC005307.3, ARPP21, RP11-232D9.4, SH3GL3, HS6ST2, AC019070.1, TOPORSLP, SLC66A2P1, HAPLN1, RP11-119H12.3, FAM47A, PSMA6P4, RP11-777B9.1, RPL7P45,
CDY4P, SEPTIN14P12, RP11-311B14.1, RP11-673D15.8, RP11-479F13.1, RP1-62D2.4, DEFB114, OLR1, RBMS3, NTAN1P3, XXBAC-BPG541D20.6, PCDH18, CTD-2530H12.5, SOX11, KYNUP3, ALK, PSMA6P1, ST13P16, EIF4A1P12, TMEFF2, NRXN1, TPT1P7, XXBAC-BCX360G3.2, XXBAC-BPG554J19.2, ASCL1,
RP11-18B3.3, GS1-165B14.2, RP1-321E8.4, AC073310.4, TMEM178B, NWD2, OR6A2, AC064853.3, MTND6P32, TBX18, CTD-2146O16.1, HAUS1P1, OXGR1, SUCNR1, CFL1P7, AC098592.7, KCTD10P1, RP11-777B9.5, DRD1, UBTFL6, RP11-87N24.1, GABRA1, RP11-571E6.4, GRIK3, MAGEE2,
RP3-455H14.1, SCEL, RP11-261B23.2, RP13-395E19.4, LRRN3, RP11-342L8.2, RP11-576C2.1, NKX6-1, FAM149B1P1, ADGRL2, MRPS10P1, SERBP1P6, RP11-209D20.2, NDUFB11P1, CENPUP2, ELAVL4, NRK, SCN7A, HIGD1AP13, RP11-715F3.1, CCDC88A, ZEB2, SNRPGP1, RP11-753G20.2, RAD51AP2,
CNTNAP2, MESTP4, RPL23AP33, H1-6, CDK6, DCX, ASB17, GJA1, RP1-106C24.1, VDAC2P4, C5orf47, DMRTA2, RP11-5N19.3, HMGCLL1, OR5P1P, HADHAP1, RP11-111A24.2, ADAM3B, PPP1R12A, TXNP1, RP11-115M14.1, SRY, KCNH8, LSM1P1, CTD-2525I3.8,
RP11-526I8.2, SLC25A51P3, AC021876.4, TRAJ14, GPRASP3P1, SORCS3, LL0XNC01-105G4.3, NEXMIF, SEMA3D, RP11-17G11.1, HIGD1AP17, CTAGE16P, TRGJP1, HMGB1P28, OR9A4, PPP4R4, HMGA2, PDZPH1P, MYT1, MEIS2, GYS2, RBM17P1, EPGN, PDE1C, SAMTOR
